microRNA set: intracellular signal transduction (GO:0035556)
Species: Mus musculus
Database: miEAA, GO Annotations indirect mature

microRNAs (290):
mmu-miR-760-3p, mmu-miR-590-3p, mmu-miR-30c-5p, mmu-miR-29c-3p, mmu-miR-1971, mmu-miR-511-3p, mmu-miR-186-5p, mmu-miR-199a-5p, mmu-miR-375-3p, mmu-miR-10a-5p, mmu-miR-1938, mmu-miR-544-3p, mmu-miR-758-3p, mmu-miR-433-3p, mmu-miR-291a-3p, mmu-miR-20a-5p, mmu-miR-1843a-5p, mmu-miR-3097-5p, mmu-miR-669c-5p, mmu-miR-292a-5p, mmu-miR-29b-3p, mmu-miR-200c-3p, mmu-miR-185-5p, mmu-miR-1903, mmu-miR-466d-3p,
mmu-miR-327, mmu-miR-3062-5p, mmu-miR-15a-5p, mmu-miR-466g, mmu-miR-344-3p, mmu-miR-466p-3p, mmu-miR-697, mmu-miR-3087-3p, mmu-miR-1946a, mmu-miR-125b-2-3p, mmu-miR-704, mmu-miR-377-3p, mmu-miR-29b-1-5p, mmu-miR-3964, mmu-miR-467g, mmu-miR-129-2-3p, mmu-miR-1a-3p, mmu-miR-544-5p, mmu-miR-1197-3p, mmu-miR-3099-3p, mmu-miR-297b-3p, mmu-miR-3968, mmu-miR-151-5p, mmu-miR-150-5p, mmu-miR-295-3p,
mmu-miR-1264-3p, mmu-miR-3097-3p, mmu-miR-669d-5p, mmu-miR-3473d, mmu-miR-882, mmu-miR-3095-3p, mmu-miR-342-5p, mmu-miR-761, mmu-miR-760-5p, mmu-miR-297a-5p, mmu-miR-466i-5p, mmu-miR-7a-2-3p, mmu-miR-467f, mmu-miR-124-3p, mmu-miR-501-5p, mmu-miR-1964-5p, mmu-miR-1904, mmu-miR-409-5p, mmu-miR-181d-5p, mmu-miR-205-5p, mmu-miR-692, mmu-miR-449c-5p, mmu-miR-141-3p, mmu-miR-106a-5p, mmu-miR-465b-5p,
mmu-miR-3082-5p, mmu-miR-7a-1-3p, mmu-miR-142a-3p, mmu-miR-30d-5p, mmu-miR-706, mmu-miR-136-5p, mmu-miR-291b-3p, mmu-miR-3085-3p, mmu-miR-547-3p, mmu-miR-743a-3p, mmu-miR-33-5p, mmu-miR-340-5p, mmu-miR-465a-5p, mmu-miR-3110-5p, mmu-miR-877-3p, mmu-miR-146a-3p, mmu-miR-741-3p, mmu-miR-691, mmu-miR-466h-5p, mmu-miR-342-3p, mmu-miR-145a-5p, mmu-miR-378a-3p, mmu-miR-362-5p, mmu-miR-466j, mmu-miR-3074-5p,
mmu-miR-1936, mmu-miR-466p-5p, mmu-miR-466a-3p, mmu-miR-101b-3p, mmu-miR-7b-5p, mmu-miR-381-3p, mmu-miR-370-3p, mmu-miR-3088-3p, mmu-miR-1894-3p, mmu-miR-3089-5p, mmu-miR-532-5p, mmu-miR-1191a, mmu-miR-509-5p, mmu-miR-199a-3p, mmu-miR-3071-5p, mmu-miR-294-3p, mmu-miR-1187, mmu-miR-539-5p, mmu-miR-421-5p, mmu-miR-3086-3p, mmu-miR-875-5p, mmu-miR-875-3p, mmu-miR-105, mmu-miR-18a-5p, mmu-miR-3074-2-3p,
mmu-miR-181a-5p, mmu-miR-34b-5p, mmu-miR-211-5p, mmu-miR-5127, mmu-miR-21a-5p, mmu-miR-5135, mmu-miR-503-5p, mmu-miR-743b-3p, mmu-miR-210-3p, mmu-miR-223-3p, mmu-miR-673-5p, mmu-miR-466d-5p, mmu-miR-30b-5p, mmu-miR-214-3p, mmu-miR-146b-5p, mmu-miR-681, mmu-miR-543-3p, mmu-miR-3069-3p, mmu-miR-28a-5p, mmu-miR-664-3p, mmu-miR-1981-5p, mmu-miR-5123, mmu-miR-329-3p, mmu-miR-1198-5p, mmu-miR-129-1-3p,
mmu-miR-466k, mmu-miR-362-3p, mmu-miR-203-3p, mmu-miR-206-3p, mmu-miR-466l-5p, mmu-miR-3473c, mmu-miR-27a-3p, mmu-miR-804, mmu-miR-338-3p, mmu-miR-466c-3p, mmu-miR-204-5p, mmu-miR-146a-5p, mmu-miR-7a-5p, mmu-miR-3065-5p, mmu-miR-344b-3p, mmu-miR-30e-5p, mmu-miR-200a-3p, mmu-miR-143-3p, mmu-miR-30a-5p, mmu-miR-3108-5p, mmu-miR-669m-3p, mmu-miR-384-5p, mmu-miR-149-5p, mmu-miR-302d-3p, mmu-miR-335-5p,
mmu-miR-200b-3p, mmu-miR-466a-5p, mmu-miR-350-3p, mmu-miR-674-5p, mmu-miR-713, mmu-miR-466n-5p, mmu-miR-874-3p, mmu-miR-466n-3p, mmu-miR-5101, mmu-miR-376c-3p, mmu-miR-24-3p, mmu-miR-23a-3p, mmu-miR-181b-5p, mmu-miR-302b-3p, mmu-miR-101a-3p, mmu-miR-17-5p, mmu-miR-450b-5p, mmu-miR-194-5p, mmu-miR-23b-3p, mmu-miR-881-3p, mmu-miR-1195, mmu-miR-19b-3p, mmu-miR-451a, mmu-miR-709, mmu-miR-222-3p,
mmu-miR-1199-5p, mmu-miR-367-3p, mmu-miR-876-5p, mmu-miR-140-3p, mmu-miR-5100, mmu-miR-3470b, mmu-miR-466f, mmu-miR-139-5p, mmu-miR-129-5p, mmu-miR-712-5p, mmu-miR-466m-3p, mmu-miR-449a-5p, mmu-miR-29a-3p, mmu-miR-3106-5p, mmu-miR-466e-5p, mmu-miR-224-5p, mmu-miR-9-5p, mmu-miR-505-5p, mmu-miR-3093-5p, mmu-miR-1b-5p, mmu-miR-20b-5p, mmu-miR-193b-3p, mmu-miR-183-5p, mmu-miR-302a-3p, mmu-miR-669f-3p,
mmu-miR-106b-5p, mmu-miR-5116, mmu-miR-466m-5p, mmu-miR-10b-5p, mmu-miR-221-3p, mmu-miR-710, mmu-miR-1896, mmu-miR-495-3p, mmu-miR-497b, mmu-miR-190a-5p, mmu-miR-449b, mmu-miR-511-5p, mmu-miR-26a-5p, mmu-miR-466b-3p, mmu-miR-34a-5p, mmu-miR-1192, mmu-miR-871-3p, mmu-miR-466q, mmu-miR-5125, mmu-miR-1843a-3p, mmu-let-7a-5p, mmu-miR-5114, mmu-miR-182-5p, mmu-let-7b-5p, mmu-miR-1927,
mmu-miR-1948-3p, mmu-miR-466e-3p, mmu-miR-3473a, mmu-miR-669m-5p, mmu-miR-669c-3p, mmu-miR-1946b, mmu-miR-18b-5p, mmu-miR-1894-5p, mmu-miR-465c-5p, mmu-miR-5110, mmu-miR-301b-3p, mmu-miR-34c-5p, mmu-miR-5133, mmu-miR-144-3p, mmu-miR-298-5p, mmu-miR-181c-5p, mmu-miR-27b-3p, mmu-miR-26a-1-3p, mmu-miR-196a-5p, mmu-miR-3064-5p, mmu-miR-669n, mmu-miR-541-5p, mmu-miR-717, mmu-miR-539-3p, mmu-miR-155-5p,
mmu-miR-324-3p, mmu-miR-339-5p, mmu-miR-122-5p, mmu-miR-466o-3p, mmu-miR-335-3p, mmu-miR-3067-5p, mmu-miR-546, mmu-miR-290a-5p, mmu-miR-3113-5p, mmu-miR-466i-3p, mmu-miR-425-5p, mmu-miR-3098-3p, mmu-miR-483-5p, mmu-miR-466f-3p, mmu-miR-3475-3p
